Organism: Homo sapiens
Source: CellMarker 2.0
Tissue: Stomach
Condition: Gastric adenocarcinoma of fundic-gland type

Marker genes (1):
- MUC6 (mucin 6, oligomeric mucus/gel-forming (gene/pseudogene)): experiment (PMID 34268625)

Cell type: Gastric mucous neck cell, Stomach, Gastric adenocarcinoma of fundic-gland type
Papers: Gastric epithelial neoplasm of fundic-gland mucosa lineage: proposal for a new classification in association with gastric adenocarcinoma of fundic-gland type. Journal of gastroenterology 2021 (PMID 34268625)
